Organism: Mus musculus
Source: Alliance of Genome Resources disease annotations
Evidence codes: IEA electronic annotation

Associated genes (1):
- Ap1s1 (adaptor protein complex AP-1, sigma 1): implicated via orthology, IEA based on AP1S1 (Hsa)

Disease: MEDNIK syndrome
A syndrome characterized by mental retardation, enteropathy, deafness, peripheral neuropathy, ichthyosis, and keratoderma. It is cause by homozygous mutation in the AP1S1 gene on chromosome 7q22.
Identifier: DOID:0060483
Synonyms: AP1S1-RELATED CONDITION; EKV3; erythrokeratodermia variabilis 3; erythrokeratodermia variabilis, Kamouraska type; impaired intellectual development, enteropathy, deafness, peripheral neuropathy, ichthyosis, and keratoderma; MEDNIK
Parent terms: is a erythrokeratodermia variabilis; is a syndrome
